Organism: Homo sapiens
Source: miEAA, miRPathDB GO Biological process mature

microRNAs (2):
hsa-miR-125a-5p, hsa-miR-125b-5p

microRNA set: postsynapse to nucleus signaling pathway
